microRNA set: Ero1lb
Species: Mus musculus
Database: miEAA, miRTarBase mature

microRNAs (2):
mmu-miR-7b-5p mmu-miR-26a-5p
